# Bardet-Biedl syndrome 4

Organism: Caenorhabditis elegans
Source: Alliance of Genome Resources disease annotations
Evidence codes: IEA electronic annotation

A Bardet-Biedl syndrome that has material basis in homozygous mutation in the BBS4 gene on chromosome 15q24.

Associated genes (1):
- bbs-4 (BBSome complex member bbs-4): implicated via orthology, IEA based on BBS4 (Hsa), Bbs4 (Mmu)

Identifier: DOID:0110126
Synonyms: BBS4; BBS4-related condition
Parent terms: is a Bardet-Biedl syndrome
